detection of mechanical stimulus
Sus scrofa, Gene Ontology annotations

The series of events by which a mechanical stimulus is received and converted into a molecular signal.

Identifier: GO:0050982
Parent terms: is a detection of external stimulus; is a detection of abiotic stimulus; is a response to mechanical stimulus
Child terms with annotated genes: detection of muscle stretch (2); detection of mechanical stimulus involved in sensory perception (14)
Aspect: biological process
Evidence codes: IBA biological aspect of ancestor; IEA electronic annotation

Genes annotated directly (2):
- JUP (junction plakoglobin): involved in, IEA
- PECAM1 (platelet and endothelial cell adhesion molecule 1): involved in, IEA

Genes annotated directly: involved in, IBA (4):
PIEZO1, PKD2L1, PIEZO2, PKD2L2

Further genes annotated to more specific terms (16):
CAV3, CHRNA10, COL11A1, CSRP3, KCNA1, KCNQ1, KIT, LHFPL5, PTPRQ, SCN10A, SCN11A, TMC1, TMC2, TMEM120A, TRPA1, WHRN
